Disease: Chronic Lymphocytic Leukemia
Species: Homo sapiens
Database: DisGeNET, all sources
UMLS: C0023434
Class: Neoplastic Process

Score 0.3 or more (55):
- TP53 (tumor protein p53)
- ATM (ATM serine/threonine kinase)
- PLCG2 (phospholipase C gamma 2)
- POT1 (protection of telomeres 1)
- IGHV3-21 (immunoglobulin heavy variable 3-21)
- P2RX7 (purinergic receptor P2X 7)
- BCL2 (BCL2 apoptosis regulator)
- IRF4 (interferon regulatory factor 4)
- SF3B1 (splicing factor 3b subunit 1)
- LEF1 (lymphoid enhancer binding factor 1)
- BRAF (B-Raf proto-oncogene, serine/threonine kinase)
- XPO1 (exportin 1)
- SP140 (SP140 nuclear body protein)
- BMF (Bcl2 modifying factor)
- FARP2 (FERM, ARH/RhoGEF and pleckstrin domain protein 2)
- PRKD2 (protein kinase D2)
- ACOXL (acyl-CoA oxidase like)
- BIRC3 (baculoviral IAP repeat containing 3)
- CCND1 (cyclin D1)
- BCL6 (BCL6 transcription repressor)
- BTK (Bruton tyrosine kinase)
- CD5 (CD5 molecule)
- IL6 (interleukin 6)
- ITGA4 (integrin subunit alpha 4)
- MYC (MYC proto-oncogene, bHLH transcription factor)
- PIK3CA (phosphatidylinositol-4,5-bisphosphate 3-kinase catalytic subunit alpha)
- SYK (spleen associated tyrosine kinase)
- QPCT (glutaminyl-peptide cyclotransferase)
- C11orf21 (chromosome 11 open reading frame 21)
- RPS15 (ribosomal protein S15)
- PMAIP1 (phorbol-12-myristate-13-acetate-induced protein 1)
- MTHFR (methylenetetrahydrofolate reductase)
- TFRC (transferrin receptor)
- TNFRSF11A (TNF receptor superfamily member 11a)
- IKZF3 (IKAROS family zinc finger 3)
- PTGS2 (prostaglandin-endoperoxide synthase 2)
- TNFSF11 (TNF superfamily member 11)
- ARL11 (ARF like GTPase 11)
- U2AF1 (U2 small nuclear RNA auxiliary factor 1)
- MIR143 (microRNA 143)
- IGHG1 (immunoglobulin heavy constant gamma 1 (G1m marker))
- NFKBIE (NFKB inhibitor epsilon)
- POLB (DNA polymerase beta)
- PPP2R5C (protein phosphatase 2 regulatory subunit B'gamma)
- RBL2 (RB transcriptional corepressor like 2)
- SRSF2 (serine and arginine rich splicing factor 2)
- VDR (vitamin D receptor)
- ZRSR2 (zinc finger CCCH-type, RNA binding motif and serine/arginine rich 2)
- KLRC4 (killer cell lectin like receptor C4)
- TOPBP1 (DNA topoisomerase II binding protein 1)
- LILRA4 (leukocyte immunoglobulin like receptor A4)
- IL19 (interleukin 19)
- CPEB1 (cytoplasmic polyadenylation element binding protein 1)
- MIR145 (microRNA 145)
- CDKN2B-AS1 (CDKN2B and CDKN2A antisense cis and trans regulatory RNA 1)

Score 0.1 to 0.3 (150):
BCL2L11, DLEU1, FAS, CASP8, HLA-DRB1, KRAS, NRAS, SAMHD1, BAK1, CASP10, CFLAR, FBXW7, HRAS, IRF8, ACTA2, ADAR, AKT1, ARR3, ATR, BAX, BCL3, BCR, CASP3, CASR, CD19,
MS4A1, CD34, CD38, CD40, CD40LG, CD79B, CDKN2A, CD52, CCR7, CTNNB1, CXADR, DTNB, EPHB2, FCER2, GPR37, HDLBP, HLA-DQA1, HLA-DQA2, HSP90AA1, SP110, IGH, IL2, IL4, CXCL8, IL10,
JAK2, LAIR1, LPL, LPP, MCL1, MDM2, MGAT5, MMP9, CD200, MYD88, NCK1, NOTCH1, ROR1, OAS3, OPRM1, ABCB1, SERPINB6, PIK3CB, PIK3CD, PIK3CG, PRKAR1A, MAPK1, PTPN11, PVT1, RPS6KB1,
RREB1, CXCL12, SPG7, STAT3, TNF, VEGFA, ZAP70, CXCR4, CLLS2, TCL1A, CDR3, TNFSF13, DLEU2, TCL1B, NR1I3, TRIM13, RNASEH2A, TSBP1, TNFSF13B, SF3B2, TREX1, ELL2, TBC1D9, IBTK, IPCEF1,
IGHV3OR16-7, IGHV3-69-1, IGHV3-52, IGHV1-69, CD274, NCAPH2, IL22, RTEL1, PPIL3, TLR9, KRT20, ULK4, BANK1, MYNN, AICDA, GRAMD1B, RHOU, IL21, IFIH1, CSRNP1, ILRUN, RFX7, FKRP, RNASEH2B, CLPTM1L,
VMP1, RNASEH2C, CIB3, DRAIC, LRRC34, MDS2, HYCC2, LOC390714, ACOXL-AS1, MIR155, MIR15A, MIR16-1, MIR21, MIR34A, GGNBP1, MIR4435-2HG, CLLU1, CXADRP1, DACT3-AS1, PCAT1, TSBP1-AS1, LOC102723407, LOC102724971, CASC19, LOC105379528

Score below 0.1, mostly text-mined (1241):
XIAP, IFNG, NOTCH2, PTPRC, TRBV20OR9-2, WNT5A, TNFSF10, TNFRSF17, DAPK1, FCGR3A, HTC2, MME, PTEN, FCMR, IGHV4-34, BCL11B, MIR150, PARP1, B2M, BRCA2, CD1D, CD28, CDKN1B, CR2, ATN1,
FGF2, ICAM1, NFKB1, PAX5, RB1, SELL, SLC7A4, IGLV3-21, GDE1, SLC35B2, ABL1, ANGPT2, CXCR5, CDKN2B, CSF2, CTLA4, EZH2, HIF1A, HLA-G, IL1B, IL2RA, ISG20, NFATC1, PDE4A, MAPK3,
ANP32B, IGHV4-39, BCL11A, CD22, CD80, CD44, CDKN1A, MAPK14, CYP3A4, FANCB, FMOD, IL17A, ABCC1, NOS2, NT5E, PDCD1, ABCB4, PTPA, TERT, TP73, TNFRSF10A, PDLIM7, CIB1, SUB1, MARCKSL1,
WLS, BMS1P20, MIR223, MIR29B2, MIR29C, MIR34B, APAF1, BID, CASP9, CCND2, CD8A, CD8B, CD14, CD27, CD86, CD58, CD69, CD74, CD79A, CDK4, CRK, EGFR, CTTN, ERCC1, GLI1,
CXCR3, HCLS1, HDAC1, HLA-A, IGL, IL1A, IL15, ITGAL, ITGB1, SERPINA5, PDE3B, PIM1, PRKCB, MAP2K1, PTPRO, CCL3, CCL4, SDC1, STAT1, STAT6, TLR2, AIMP2, GRAP2, MRPL28, AHSA1,
RNF19A, POLDIP2, FOXP1, NXT1, CCL28, ARHGAP24, RBM45, MIR29B1, MIR17HG, DEL13Q14, H3P9, JAG1, ANPEP, ANXA5, BIRC2, APRT, BCL2A1, PRDM1, CAV1, CD6, CD37, ENTPD1, CDH1, CDK9, CDKN3,
COL11A2, CRY1, CSF3, DUSP8, E2F1, S1PR1, ERCC2, ETV6, FCGR2A, FCGR3B, FOXO3, NR3C1, CFH, HGF, HLA-DRB4, HMMR, HSPA4, IFI27, IGF1R, IGHD, IGKV@, IGLV@, IL4R, IL9, ITGAX,
ITGB2, LCK, LGALS1, LGALS3, MBL2, MFAP1, MKI67, NPM1, PRKN, PCNA, PDE7A, PLAT, PPARA, PRKCA, PSMD9, RAC1, RELA, CCL19, SFRP1, SFRP4, SLAMF1, SLC2A1, SOX11, STAT5A, STAT5B,
TK1, UGT2B17, VAV1, VCAM1, VIM, TP63, ARHGEF7, BCL10, ABCG2, HDAC9, ZNRD2, CXCL13, COLEC10, DCTN6, CD160, IKZF2, PRAME, PDE7B, IGHV5-78, IGHV1-2, IGKV3-20, SETD2, ICOS, IL21R, MBL3P,
TMED7, TLR7, ZBTB7A, RCBTB1, SMYD3, FCRL2, MUL1, TNFRSF13C, PDIK1L, CREBRF, CBLL2, CLEC12A, TICAM2, MIR221, TMED7-TICAM2, IGLL5, H3P23, H3P10, ACP3, ACTB, APC, FASLG, ASS1, BCL2L1, BCL9,
BLK, BMI1, BRCA1, BTG1, CALR, RUNX1, CD1C, CD2, CD247, TNFSF8, CD47, CD59, CDK2, CDR1, CDR2, CHD2, CCR6, KLF6, CYLD, CD55, DBH, DDX3X, DNMT1, DOK1, DPP4,
DSP, DUSP5, EDN1, EDNRA, EIF4E, EPO, ERBB2, ETV5, F2R, FCGR1A, FCGR2B, FGFR3, FH, G6PD, GAB1, GDF1, GNAS, GSTM1, GZMB, HLA-DQB1, NR4A1, HNF4A, SLC29A2, HSF1, HSPD1,
IL2RB, IL3, IL6R, IL7, TNFRSF9, INSR, JAK3, JUN, KDR, LAG3, LBR, LIG4, LTA, CD180, LYN, MDM4, MET, MLH1, MMP2, MPO, MXI1, MYCN, MYH2, NOS1, NOS3,
PAWR, PIK3R2, PLAG1, PON1, POU2AF1, PPP2R1B, MAP2K7, PTK2, PTPN6, RAD51, RAG2, REL, RNH1, ROS1, RPE65, SCT, CCL21, SEMG1, SET, SFRP2, SFRP5, SKP2, ST13, STK11, SYT1,
TAP2, TCF3, TRG, TERC, TERF1, TGFB1, THBS1, THPO, TLR4, TNFAIP3, TRAF2, TRPC1, UVRAG, WNT3, XRCC1, ZFP36, USP7, DEK, HMGA2, NRIP1, NR0B2, SOCS1, BECN1, MBTPS1, NRP1,
CD84, PER2, SOCS3, GPRC5A, ARHGEF2, CD83, BAG3, MED12, DNM1L, SEMA4D, PPP1R13L, LILRB1, CKAP4, LILRB4, IL24, PIM2, ADAM29, WIF1, ATF5, KLRK1, PEG10, ACSBG1, MGA, DICER1, SIRT1,
TNFRSF13B, SMUG1, PTPN22, HPGDS, IGKV1-5, IGHV3-23, IGHV3-11, IGHD3-3, IGKV2-30, IGKV2-29, IGKV1-39, DROSHA, IGK, ASCC1, GAL, IRAK4, TRIM33, SHC3, TERF2IP, BTG4, TET2, ZNF331, KLHL7, TIGAR, MIB1,
ARHGAP20, SLC28A3, COP1, GORASP1, RAPH1, WNK1, RTL10, BCL2L12, CARD11, HAVCR2, ORAI1, MTDH, DNER, PRRT2, MIR155HG, FCRL1, FCRL3, SLCO6A1, ST13P4, BTLA, DLEU7, KCNRG, CLEC4D, GSTK1, MIR132,
MIR19B1, MIR203A, MIR34C, MIAT, MIR650, DUX4, KLRC4-KLRK1, ERICD, IRAIN, H3P40, NAT1, NAT2, ABO, ACP1, ADA, ADCYAP1R1, ADRA1A, ADRA2B, ADRB2, AMFR, AMPD1, ANG, ANXA7, BIRC5, APOE,
AQP1, RHOH, ARNT, ARSD, ATP2B4, ALDH7A1, BAD, BAG1, BCHE, BCL2L2, OPN1SW, BDNF, BGN, BIK, BMP1, BNIP3, BRS3, BSG, BST1, BUB1, FMNL1, CALCA, CANX, CASP2, CASP6,
RUNX1T1, CBFB, CCND3, CCNH, CD3G, CD9, CD33, SIGLEC6, CD36, CD53, CD68, CD70, CDK1, CDK8, CEBPA, CEBPB, AKR1C4, CHEK1, CLCN5, TPP1, CMA1, CCR8, CNR1, MAP3K8, COX8A,
CPOX, CR1, ATF2, CRMP1, CRP, CRYGC, CSF1R, CSF2RA, CSNK1D, CSPG4, CTPS1, CTSG, CUX1, CYP1A1, CYP3A7, CYP2B6, CYP2C9, DAP, DCK, DCN, ACE, NQO1, DKC1, DLX3, DMD,
DNMT3A, DNMT3B, DOCK2, DXO, DSC3, DTX1, DUSP2, DVL1, DVL2, EBF1, GPR183, EFNA4, EGF, EGR1, EGR2, EGR3, EIF4EBP1, EIF4G1, ENG, ENO1, EP300, EPHA3, EPHB6, ERCC4, ERN1,
ESR1, ESR2, ETS1, ETV3, MECOM, EZH1, F9, PTK2B, FAP, FASN, FAT1, FAU, FCGR1BP, FOXM1, FOXO1, FLG, FLI1, FLII, FLT1, FLT3, FLT3LG, FLT4, FN1, FOS, FOSB,
FRA16A, MTOR, FRZB, GAST, XRCC6, B4GALNT1, GALNS, GATA2, GDNF, GEM, GJA1, GLB1, GLUD1, GLUD2, GNB3, GPLD1, GPM6A, GPR42, GPS2, GPT, GRB2, GRB7, GRN, GRM3, GSR,
GSTM2, GSTP1, GSTT1, GUSB, H1-0, HAS1, HDAC2, HDC, NCKAP1L, HK1, MNX1, HLA-DOA, HLA-DPB1, HNRNPL, HOXA@, HOXA4, HOXA9, HOXA13, HOXB7, HPX, AGFG1, HES1, HSPA5, HSPB1, HSPB2,
HSPG2, ID4, IDH1, IDH2, IDUA, IFI16, IFNA1, IFNA13, IFNGR1, IFNGR2, IGF1, IGHG3, IGHM, IKBKB, IL1RN, IL2RG, IL3RA, IL5, IL7R, CXCR1, CXCR2, IL11, IL11RA, IL12A, IL12RB2,
IL13, IL15RA, IL16, IL18, ILK, CXCL10, INPPL1, IRF2, IRF3, IRF5, ITGAM, ITPR1, ITPR3, IVL, JAK1, JARID2, JUNB, JUND, KCNK3, KIR2DS1, KIR2DS3, KIR3DL1, KLKB1, KRT31, LAMA4,
LAMP1, LAMC2, LCP1, LCP2, LGALS9, LMNB1, LMO1, LRP4, LRP6, LRP5, LSAMP, LTB, MXD1, MAD2L1, SMAD2, SMAD7, MAGEA1, MAS1, MCC, MCM7, MEF2D, MAP3K5, MEN1, CD99, MIF,
CXCL9, MAP3K11, KMT2A, MLLT1, MNDA, MPL, MRC1, MSH2, MT-CO2, MYBL2, MYCL, MYT1, NUCLEOLIN, NDUFAB1, NEUROD1, NFKB2, NGF, NGFR, NOTCH3, PNP, NPAS2, NPAT, YBX1, NTRK1, ROR2,
NTS, NUP98, OCA2, ODC1, OSM, PAEP, PBX1, PCYT1A, PDE4B, PDE4D, PDE1B, PECAM1, PENK, PGM3, PHB1, PIGR, PIK3C2B, PIK3R1, PLAGL1, PLK1, PLXNA2, PLXNB1, PML, POU2F2, PPARD,
PPARG, PRCP, PRELP, PREP, PRKD1, MAPK8, EIF2AK2, PSMB6, PTCH1, PTN, PTPN4, RAC2, RAD21, RAD52, RAG1, RAP1A, RARA, RARS1, PLAAT4, RASGRF1, RBP4, OPN1LW, RELB, RENBP, RET,
RPA1, RPL10, RPL11, RPS19, RPS27, S100A8, S100A9, SALL1, SAT1, CCL2, CCL11, CCL13, CCL22, SDHB, SGK1, SI, PMEL, STIL, SLC2A4, SLC6A3, SLC16A1, SLC22A2, SNRPN, SOD2, SPN,
SRC, SRF, SSTR2, SSTR4, STAT4, SULT1E1, STIM1, AURKA, ABCC8, SUV39H1, TARBP2, TARBP2P1, TCF7, TRB, TRD, TRGC1, TF, TFR2, TGFA, TGFBR1, TIA1, TIMP1, TIMP2, TJP1, TLR1,
TSPAN7, TMSB4X, TNFRSF1B, TNR, HSP90B1, TRAF1, TRH, TTK, TUFM, TNFSF4, UCN, USF1, UTRN, VDAC1, VHL, VWF, WEE1, XBP1, XBP1P1, YY1, ZNF224, BTG2, BAG6, DDX39B, LAP,
FZD3, NR4A3, CUL5, PTP4A2, DPF3, CDC7, FZD4, FZD6, RAD54L, DENR, KHSRP, PSMG1, PEA15, ABCC3, TNFRSF25, RIPK1, TNFSF14, TNFSF9, TNFRSF14, FADD, TNFRSF18, TNFRSF10C, TNFRSF10B, IL18RAP, IL18R1,
IQGAP1, HDAC3, PROM1, MBD2, HSPB3, TNFSF18, F2RL3, HIP1R, LATS1, ARHGEF1, CBFA2T2, SLC28A1, LPAR2, IL33R, ZMYM3, AIMP1, ITGB1BP1, S1PR2, TRIP13, TRIP10, CD163, SLC22A6, LONP1, ADIPOQ, SLC22A8,
COX5A, COG1, ATG5, CLOCK, AKAP12, KDM4A, DCAF1, PIEZO1, MTSS1, MELK, DDX46, SLC23A2, TNFSF15, NR1H4, HDAC6, PDCD6, ABCB6, RNF41, DDX39A, KLRG1, RASGRP2, SPRY2, CDK2AP2, STUB1, LILRB2,
TFG, TUBB4B, PIAS3, PRMT5, RBM14, GNLY, DMRT2, CXCR6, CTCF, CD226, RAI1, PLK2, ZMYND11, CYSLTR1, ADAM28, MALT1, RIPK3, RPP14, SLC7A9, CDC37, PSIP1, CHEK2, PHB2, MLXIP, ATF6,
SIRT2, DKK1, CNOT1, NCOA6, TNRC6B, MPRIP, LPIN1, PHLPP1, WWC1, PPP1R13B, SIRT3, BRD4, MAPK8IP2, LPAR3, DAPK2, NTSR2, LDOC1, SH3BP4, KANK2, LRIG1, TINF2, AATF, MYEOV, CYFIP2, FOXD3,
SIGLEC7, SND1, LAMP3, B3GAT1, CACYBP, BBC3, DKK3, PDCD4, RABGEF1, MCAT, IGHV5-51, IGHV4-38-2, IGHV4-59, IGHV3-75, IGHV3-41, IGHV3-30, IGHJ6, IGHD3-10, IGHD3-9, DLL1, IGLV1-44, IGLJ2, IGKJ2, IGKJ1, TRIB2,
LAMTOR2, RGCC, MCTS1, MYLIP, BLNK, TMOD4, DPP7, SH3KBP1, SPANXA1, CXXC1, KLK14, CRNN, CHST11, AK3, TRAT1, FOXP3, KMT5B, ING4, MZB1, BFAR, WNT16, DCDC2, ISYNA1, IL23A, HDAC7,
SF3B6, YPEL5, GAR1, DLL4, UGT1A1, FBLIM1, PPP1R12C, PGPEP1, BCOR, LAX1, MARCHF1, CEP55, PACC1, NOP10, BMP2K, DOCK10, WDR11, ADCY10, ALLC, NXF2, SLC2A4RG, TCIM, DUSP22, SMYD2, ACKR3,
TWSG1, CYSLTR2, GOPC, SPRYD7, KIR2DL5A, NDRG2, TMCC3, SUGP1, ACE2, SIGIRR, SENP2, LGR6, BACH2, HPSE2, CPAT1, GALNT11, CRLF2, NOD2, SIL1, GATM, PAGR1, MCPH1, SUV39H2, EHMT1, STN1,
ASRGL1, PPP1R2C, PDCD1LG2, COL18A1, MAGED4B, FCRL5, FCRL4, DOHH, PARP9, FERMT3, ITCH, SETDB2, MRO, HDAC10, MINDY4, RPAIN, ING5, HVCN1, SYVN1, TRIM63, KMT5C, C19orf48P, FCRLA, ATAD1, RITA1,
PWWP3A, ABCC11, TSLP, KLHL6, IL33, DPP9, CCDC34, DERL3, CRB3, DRC1, TP53INP1, IL17F, NLRP3, SLAMF6, MRGPRX3, MRGPRX4, TWIST2, TMEM132D, TSACC, GPR151, DOCK11, E2F7, PRIMA1, APCDD1, CCDC50,
SHISA3, RNF217, HFM1, OXER1, ASXL1, CRYGEP, TIGIT, NRK, MED19, MPEG1, MARCHF8, GPRC6A, PCSK9, NCR3, MRGPRX1, NEAT1, HECTD4, ABCB5, GOLGA6A, ARSH, PWAR4, CLEC17A, LINC01194, MIR107, MIR122,
MIR124-1, MIR125A, MIR125B1, MIR126, MIR130A, MIR142, MIR146A, MIR15B, MIR16-2, MIR17, MIR181B1, MIR196A2, MIR20A, MIR212, MIR214, MIR22, MIR222, MIR26A1, MIR28, MIR29A, MIR30D, MIR9-1, MIR9-2, MIR92A1, MIR9-3,
VN1R17P, GPR166P, MIR335, MIR337, MIR338, MIR339, MIR196B, TARP, RNASE12, MIR377, KIR2DL5B, DUSP5P1, MIR20B, MIR146B, MIR202, MIR484, MIR640, MAGED4, SPANXA2, CCR2, RNA28SN5, MIR708, GATA6-AS1, MIR1206, MIR3151,
LINC01541, LINC01672, RBM14-RBM4, COMMD3-BMI1, SAMD9L, LINC-ROR, TRERNA1, TP53COR1, CERNA3, RN7SL263P, MTCO2P12, RNA28SN4, RNA28S5, MRD4, H3P8, H3P31
